# regulation of axon extension (GO:0030516)

Organism: Mus musculus
Source: miEAA, GO Annotations indirect mature

microRNAs (59):
mmu-let-7d-5p, mmu-miR-1192, mmu-miR-124-3p, mmu-miR-129-5p, mmu-miR-136-5p, mmu-miR-141-3p, mmu-miR-155-5p, mmu-miR-15a-5p, mmu-miR-17-5p, mmu-miR-181a-5p, mmu-miR-190a-5p, mmu-miR-1927, mmu-miR-1930-5p, mmu-miR-19b-3p, mmu-miR-1a-3p, mmu-miR-200a-3p, mmu-miR-204-5p, mmu-miR-205-5p, mmu-miR-206-3p, mmu-miR-211-5p, mmu-miR-223-3p, mmu-miR-24-3p, mmu-miR-301b-3p, mmu-miR-3093-5p, mmu-miR-30a-5p,
mmu-miR-30d-5p, mmu-miR-324-3p, mmu-miR-329-3p, mmu-miR-343, mmu-miR-344-3p, mmu-miR-34b-5p, mmu-miR-362-3p, mmu-miR-377-3p, mmu-miR-381-3p, mmu-miR-425-5p, mmu-miR-452-5p, mmu-miR-466d-5p, mmu-miR-466f-3p, mmu-miR-466i-3p, mmu-miR-466i-5p, mmu-miR-466k, mmu-miR-466l-5p, mmu-miR-466m-3p, mmu-miR-466n-5p, mmu-miR-466o-3p, mmu-miR-466q, mmu-miR-467f, mmu-miR-495-3p, mmu-miR-500-3p, mmu-miR-501-3p,
mmu-miR-5101, mmu-miR-592-5p, mmu-miR-669b-5p, mmu-miR-669c-3p, mmu-miR-669f-3p, mmu-miR-669n, mmu-miR-677-5p, mmu-miR-709, mmu-miR-758-3p
